RET (ret proto-oncogene)
Homo sapiens, KEA3, PIPs library

Content: binding partners predicted by PIPs

Interacting proteins (40):
- ZAP70 (zeta chain of T cell receptor associated protein kinase 70)
- CSK (C-terminal Src kinase)
- SYK (spleen associated tyrosine kinase)
- STAT5A (signal transducer and activator of transcription 5A)
- CBL (Cbl proto-oncogene)
- KDR (kinase insert domain receptor)
- GRB2 (growth factor receptor bound protein 2)
- BMX (BMX non-receptor tyrosine kinase)
- STAT1 (signal transducer and activator of transcription 1)
- MST1R (macrophage stimulating 1 receptor)
- KHDRBS1 (KH RNA binding domain containing, signal transduction associated 1)
- CTTN (cortactin)
- PCDHGB4 (protocadherin gamma subfamily B, 4)
- CD3E (CD3 epsilon subunit of T-cell receptor complex)
- MSN (moesin)
- FGR (FGR proto-oncogene, Src family tyrosine kinase)
- SHC3 (SHC adaptor protein 3)
- CD3G (CD3 gamma subunit of T-cell receptor complex)
- FLT1 (fms related receptor tyrosine kinase 1)
- AXL (AXL receptor tyrosine kinase)
- SOS1 (SOS Ras/Rac guanine nucleotide exchange factor 1)
- NCK2 (NCK adaptor protein 2)
- ERBB2 (erb-b2 receptor tyrosine kinase 2)
- CBLC (Cbl proto-oncogene C)
- PDGFRB (platelet derived growth factor receptor beta)
- INSR (insulin receptor)
- FER (FER tyrosine kinase)
- MET (MET proto-oncogene, receptor tyrosine kinase)
- CBLB (Cbl proto-oncogene B)
- YWHAB (tyrosine 3-monooxygenase/tryptophan 5-monooxygenase activation protein beta)
- KIT (KIT proto-oncogene, receptor tyrosine kinase)
- WAS (WASP actin nucleation promoting factor)
- PDE6G (phosphodiesterase 6G)
- PTK2B (protein tyrosine kinase 2 beta)
- WASL (WASP like actin nucleation promoting factor)
- EPHB2 (EPH receptor B2)
- IGF1R (insulin like growth factor 1 receptor)
- EGFR (epidermal growth factor receptor)
- ABL1 (ABL proto-oncogene 1, non-receptor tyrosine kinase)
- STAT5B (signal transducer and activator of transcription 5B)
